Organism: Homo sapiens
Source: Harmonizome dataset GO Biological Process Annotations 2023
Set type: biological process
Association: gene-biological process associations from curated gene annotations
Measurement: association by literature curation

Genes (63):
PHLDB1, SEPTIN7, NIBAN2, INSR, BAG6, WDR5, TFPT, RPS6KA6, RUVBL2, KAT14, LHX1, WDPCP, KAT2A, ACTR8, MBIP, CLASP1, INO80C, TADA3, CDK1, POGLUT1, PHLDB2, ZZZ3, CCSAP, INO80B, RUVBL1,
UTP25, NIPBL, RBM19, NFRKB, CFL1, INO80E, ACTR5, DR1, YEATS2, TDG, UCHL5, KHDC3L, B4GALT5, ACTL6A, NPHP3, TRIP12, ZBED3, NLRP5, DHX36, CRB2, EHMT1, PLCB1, KAT2B, SOX17, MCRS1,
DAG1, NR2C2, TADA2A, INO80, YY1, CLASP2, RACGAP1, RAB14, TLE6, INO80D, FOXA2, SGF29, OTX2

Set: regulation of embryonic development
Any process that modulates the frequency, rate or extent of embryonic development. (Gene Ontology, GO_0045995)
Link: http://amigo.geneontology.org/amigo/term/GO_0045995
